GPATCH2 (Homo sapiens): relations recorded in curated interaction databases

GPATCH2 interacts with BCR (BioGRID) [PMID 36736316]; BRPF3 (BioGRID) [PMID 31753913]; CDK11A (BioGRID) [PMID 36736316]; CDK11B (BioGRID) [PMID 36736316]; COMMD4 (BioGRID) [PMID 35271311]; COPA (BioGRID) [PMID 35271311]; COPE (BioGRID) [PMID 35271311]; CSNK2A1 (IntAct/BioGRID) [PMID 32296183, 32707033, 33961781, 35271311, 36736316]; CSNK2A2 (IntAct/BioGRID) [PMID 23455922, 26186194, 28514442, 32707033, 33961781, 35271311 and 1 more]; CSNK2A3 (BioGRID) [PMID 36736316]; CSNK2B (BioGRID) [PMID 33961781, 35271311]; DPY30 (IntAct/BioGRID) [PMID 32296183]; EGFR (BioGRID) [PMID 28065597]; EGLN3 (IntAct/BioGRID) [PMID 26972000]; FGF11 (BioGRID) [PMID 33961781]; FGF12 (BioGRID) [PMID 33961781]; HNF1A (BIND) [PMID 14988562]; HNRNPL (BioGRID) [PMID 28611215]; KCNJ10 (BioGRID) [PMID 33961781]; KIF23 (BioGRID) [PMID 31586073]; LRP5 (BioGRID) [PMID 33961781]; LRP6 (BioGRID) [PMID 33961781]; MAGEB4 (IntAct/BioGRID) [PMID 32296183]; PICK1 (IntAct/BioGRID) [PMID 26186194, 28514442, 32296183]; PPP1CA (IntAct/BioGRID) [PMID 19389623].
GPATCH2 interacts with PSMD14 (BioGRID) [PMID 30745168]; RAF1 (BioGRID) [PMID 36244648]; SIRT6 (BioGRID) [PMID 34244565]; SMC3 (IntAct/BioGRID) [PMID 30021884]; STK17A (BioGRID) [PMID 36736316]; STK17B (BioGRID) [PMID 36736316]; SYT2 (BioGRID) [PMID 33961781]; TSNAX (IntAct/BioGRID) [PMID 32296183]; XPO1 (BioGRID) [PMID 26673895]; ZRANB1 (BioGRID) [PMID 35944360].